GO term: cellular response to leucine starvation
Species: Drosophila melanogaster
Database: Gene Ontology annotations
Description: Any process that results in a change in state or activity of a cell (in terms of movement, secretion, enzyme production, gene expression, etc.) as a result of deprivation of leucine.
Identifier: GO:1990253
Parent terms: is a cellular response to amino acid starvation
Aspect: biological process
Evidence codes: IBA biological aspect of ancestor; IMP mutant phenotype

Genes annotated directly (1):
- Sesn (Sestrin): involved in, IMP PMID:35859173; IBA
